GO term: nucleus (part 3 of 9)
Species: Arabidopsis thaliana
Database: Gene Ontology annotations
Description: A membrane-bounded organelle of eukaryotic cells in which chromosomes are housed and replicated. In most cells, the nucleus contains all of the cell's chromosomes except the organellar chromosomes, and is the site of RNA synthesis and processing. In some species, or in specialized cell types, RNA metabolism or DNA replication may be absent.
Identifier: GO:0005634
Synonyms: cell nucleus
Parent terms: is a intracellular membrane-bounded organelle
Child terms with annotated genes: nuclear envelope (172); nuclear microtubule (12); nuclear lumen (1101); germ cell nucleus (6); megasporocyte nucleus (9); primary endosperm nucleus (1); generative cell nucleus (3); microsporocyte nucleus (1); nuclear protein-containing complex (917)
Aspect: cellular component
Evidence codes: EXP inferred from experiment; HDA high-throughput direct assay; IBA biological aspect of ancestor; IC inferred by curator; IDA direct assay; IEA electronic annotation; IMP mutant phenotype; IPI physical interaction; ISM sequence model; ISS sequence or structural similarity; NAS non-traceable author statement; TAS traceable author statement

Genes annotated directly, continued:
- DDB1B: is active in, IBA | located in, IDA PMID:18552200; IEA; ISM
- BGLU18: located in, HDA PMID:14617066; HDA PMID:28887381
- RPP1: located in, IDA PMID:38480885
- GSTF12 (glutathione S-transferase phi 12): located in, IDA PMID:22251797
- RPT2a: located in, TAS PMID:11742986; EXP PMID:22615900; IEA; ISM
- ASG2: located in, IDA PMID:26147561; IEA
- ARP6: located in, TAS PMID:11891255; EXP PMID:16141450; IDA PMID:16155178; IDA PMID:17470967; 1 more
- CER7: located in, IDA PMID:17351114; IEA
- AT1G17990: located in, HDA PMID:28887381
- AT3G05655: located in, IDA PMID:35693169
- NUDT7: located in, IDA PMID:22068106; IEA; ISM
- PYL1: is active in, IBA | located in, EXP PMID:25465408; ISS; IEA; ISM
- AT4G39810 (Polynucleotidyl transferase, ribonuclease H-like superfamily protein): located in, EXP PMID:25081480; IEA
- CPL3: located in, IDA PMID:16905668; EXP PMID:25464831; IDA PMID:34850922; IEA; 1 more | is active in, IBA
- HTA10: is active in, IBA | located in, HDA PMID:28887381; IEA; ISM
- TRB3: is active in, IBA | located in, IDA PMID:19947985; IDA PMID:26721861; IEA; ISM
- TRZ3: located in, EXP PMID:19411372; IEA; ISM
- DREB2A: is active in, IBA | located in, IDA PMID:16617101; IDA PMID:18552202; IDA PMID:21443605; IDA PMID:25490919; 2 more
- MYB42: located in, IDA PMID:18952777; IEA; ISM
- AT1G51400: located in, HDA PMID:28887381
- GLK2 (GOLDEN2-like 2): is active in, IBA | located in, IDA PMID:23459204; IEA
- NFXL1: is active in, IBA | located in, IDA PMID:16905136; IEA; ISM
- IQD10: located in, EXP PMID:28115582; IEA
- MP: is active in, IBA | located in, IEA; ISM; ISS PMID:9482737
- AT2G32150: located in, IDA PMID:34824243; IDA PMID:34871999
- XPO1A: is active in, IBA | located in, TAS PMID:10652141
- AL5: is active in, IBA | located in, IDA PMID:19154204; IDA PMID:25619813; IEA; ISM
- AT5G05840: located in, IDA PMID:41876266; ISM
- SAP10: located in, IDA PMID:21443605; ISM
- AT1G27930: located in, HDA PMID:28887381
- AT3G23170: is active in, IBA | located in, IDA PMID:28755319; ISM
- AGL16: is active in, IBA | located in, IDA PMID:24876250; IEA; ISM
- RAP2.7: is active in, IBA | located in, IC PMID:10948255; IEA; ISM
- APT1: located in, HDA PMID:28887381
- SAC3B: is active in, IBA | located in, EXP PMID:19843313; IEA; ISM
- ATB2 (NAD(P)-linked oxidoreductase superfamily protein): located in, HDA PMID:28887381
- AHP1: is active in, IBA | located in, IDA PMID:17122069; IDA PMID:18642946; IEA
- AT1G24620: located in, HDA PMID:14617066
- LETM2: located in, HDA PMID:28887381
- MIS12: located in, IDA PMID:16331414; IEA; ISM
- AT1G35560: is active in, IBA | located in, IDA PMID:23562796; IEA; ISM
- pBRP2: is active in, IBA | located in, IDA PMID:21390310; IEA; ISM
- FSD2: located in, IDA PMID:34276730
- ATU2AF65A: located in, IDA PMID:24580679; IPI with AT5G51300 PMID:24580679; IEA; ISM
- SAD2: located in, IDA PMID:16889648; IEA
- LYM1 (lysm domain GPI-anchored protein 1 precursor): located in, HDA PMID:28887381
- BBX10: is active in, IBA | located in, IDA PMID:29187570; IEA; ISM
- TSO1: is active in, IBA | located in, IDA PMID:10769244; IDA PMID:10769245; IEA; ISM
- AT4G10970: located in, IDA PMID:30700540; ISM
- MYB74: located in, EXP PMID:26139822; IEA; ISM
- SK4: is active in, IBA | located in, HDA PMID:15610358; IEA
- ARO1: located in, IDA PMID:18931021
- AT1G58220: colocalizes with, IDA PMID:30351427 | located in, IDA PMID:32451448; IEA; ISM
- SIEL: located in, IDA PMID:21924907; IEA; ISM
- CKS: located in, HDA PMID:28887381
- AT3G16530: located in, HDA PMID:14617066
- AT1G22930: located in, HDA PMID:28887381; ISM
- NPX1: is active in, IBA | located in, IDA PMID:19759343; IEA; ISM
- PHE1: is active in, IBA | located in, NAS PMID:12815071; IEA; ISM; ISS PMID:12815071
- BZIP9: is active in, IBA | located in, IDA PMID:16581911; IEA; ISM
- WRKY21 (WRKY DNA-binding protein 21): is active in, IBA | located in, IC PMID:10785665; IEA; ISM
- AT4G34550: is active in, IBA | located in, IDA PMID:29263319; IEA
- AT1G48590: located in, IDA PMID:25465408; ISS; IEA
- CSN6A: located in, TAS PMID:10782111; IEA
- NTL9: is active in, IBA | located in, IDA PMID:17947243; EXP PMID:18443413; IEA; ISM
- AT5G41560: located in, IPI with RCAR3 PMID:24563205; ISM
- ATS: is active in, IBA | located in, IDA PMID:20444210; IEA
- PIF4: is active in, IBA | located in, IDA PMID:12006496; IDA PMID:26724867; IEA; ISM
- LHW: is active in, IBA | located in, IDA PMID:17626058; IEA
- AT3G09200: located in, HDA PMID:14617066
- BPC5: is active in, IBA | located in, IDA PMID:14731261; IEA; ISM
- YY1: located in, IDA PMID:24451981; IDA PMID:26961720; IEA; ISM
- BSK7: located in, HDA PMID:28887381; ISM
- CKA2: is active in, IBA | located in, IDA PMID:16926165; IEA
- RKD4: is active in, IBA | located in, IDA PMID:21802295; IEA
- AT1G29470: located in, HDA PMID:28887381
- AT5G54520: located in, IDA PMID:34426887; ISM
- GR-RBP6: located in, HDA PMID:28887381
- AT1G60460: located in, IDA PMID:28855712; IEA; ISM
- AT1G77145: located in, HDA PMID:14617066
- AP1: is active in, IBA | located in, IDA PMID:10948247; IDA PMID:22238427; IEA; ISM
- PP2A-3: is active in, IBA | located in, HDA PMID:15469496; IDA PMID:22404109
- SPA1: is active in, IBA | located in, IDA PMID:10205059; IDA PMID:22739826; IEA; ISM
- PFS2: is active in, IBA | located in, IDA PMID:15205481; IEA; ISM
- PIF3: is active in, IBA | located in, IDA PMID:23548744; IDA PMID:9845368; IEA; ISM
- CPA: located in, HDA PMID:14617066
- SIB2: is active in, IBA | located in, IDA PMID:21990940; IEA; ISM
- AT2G35840: located in, HDA PMID:15610358
- HSFA3: is active in, IBA | located in, IDA PMID:18261981; IEA
- ARP5: located in, EXP PMID:10907853; TAS PMID:11891255; IDA PMID:19679120; IEA; 1 more
- AT1G42960 (inner membrane localized protein): located in, HDA PMID:28887381
- CCA1: located in, IDA PMID:19218364; IEA; ISM
- DYT1 (basic helix-loop-helix (bHLH) DNA-binding superfamily protein): is active in, IBA | located in, IDA PMID:25284309; IEA; ISM
- RPL24A: colocalizes with, IDA PMID:30186745
- AT1G33330: located in, HDA PMID:28887381
- ARF16: is active in, IBA | located in, IDA PMID:16006581; IEA; ISM
- AT5G43410: is active in, IBA | located in, IDA PMID:26038230; IEA; ISM
- WDR5a: located in, IDA PMID:19567704; EXP PMID:21423667; IEA; ISM
- AT5G37740: located in, IDA PMID:25465408; IEA
- PUCHI: is active in, IBA | located in, IDA PMID:17630277; IDA PMID:19482972; IEA; ISM
- AT1G22950: located in, IDA PMID:29915151; ISM
- IQD28: located in, EXP PMID:28115582; IEA
- AT5G57710: is active in, IBA | located in, IDA PMID:32434855; IEA
- UBP6: located in, HDA PMID:28887381; ISM
- AHP4: is active in, IBA | located in, IDA PMID:17122069; ISS; IEA
- AT1G56145: located in, HDA PMID:28887381
- AT4G33040: is active in, IDA PMID:41645822
- SAR3: located in, IDA PMID:15772285; ISM
- GAPB: located in, HDA PMID:28887381
- AT5G10350 (RNA-binding (RRM/RBD/RNP motifs) family protein): located in, IDA PMID:26617625; ISM
- TCL1: is active in, IBA | located in, IDA PMID:17933793; IEA; ISM
- AT3G07930: is active in, IDA PMID:37278489; IBA | located in, IDA PMID:25900572; IEA; ISM
- RD21A: located in, HDA PMID:28887381; IPI with AT4G27880 PMID:32453812
- SWI1: is active in, IBA | located in, IDA PMID:11459834; IEA; ISM
- NOV: is active in, IBA | located in, IDA PMID:19880797; IEA; ISM
- LysoPL2: located in, HDA PMID:28887381
- WRKY70: is active in, IBA | located in, IDA PMID:17310369; IDA PMID:26433201; IEA; ISM
- PAS2: located in, IDA PMID:16698944; IEA
- SKIP: located in, HDA PMID:14617066; IDA PMID:19765229; IDA PMID:22942380; ISM
- GLC: located in, IDA PMID:22872756; IEA
- AT1G73660: located in, IDA PMID:24320620; IEA; ISM
- AT5G06770: located in, IDA PMID:29076025; ISM
- AT3G16160: is active in, IBA | located in, IDA PMID:33492497; IEA; ISM
- IAA1: is active in, IBA | located in, IDA PMID:8278386; IEA; ISM
- UBP15: is active in, IBA | located in, IDA PMID:18485060; IEA; ISM
- ALA3: located in, HDA PMID:28887381
- TCP12 (TCP domain protein 12): is active in, IBA | located in, IDA PMID:17307924; IEA; ISM
- AT1G78410: is active in, IDA PMID:29727045 | located in, ISS; IEA
- TOZ (Transducin family protein / WD-40 repeat family protein): located in, EXP PMID:17616738; IEA; ISM
- APK2B: located in, HDA PMID:15610358; EXP PMID:21219905; IEA
- MBD5: located in, IDA PMID:14605234; EXP PMID:15010609; EXP PMID:15805479; EXP PMID:17208509; 3 more
- AT1G26320: located in, HDA PMID:28887381
- CDC5: located in, EXP PMID:17298883; IEA; ISM
- RR19: is active in, IBA | located in, IDA PMID:15173562; IEA
- RAB7B: located in, HDA PMID:14617066
- EMB3011: located in, IDA PMID:25384462; EXP PMID:25902521; IEA; ISM
- IDD4: is active in, IBA | located in, IDA PMID:24821766; IDA PMID:26494755; IEA; ISM
- HSFA2: is active in, IBA | located in, IDA PMID:20521085; IEA; ISM
- AT2G38610: is active in, IBA | located in, IDA PMID:35008936; IEA; ISM
- AT2G28810: is active in, IBA | located in, IDA PMID:16581911; IEA; ISM
- CAB1: located in, HDA PMID:28887381
- AGF1: is active in, IBA | located in, IDA PMID:17277098; IEA
- AT1G34030: located in, HDA PMID:28887381
- WRKY48: is active in, IBA | located in, IDA PMID:19825553; IDA PMID:40894644; IEA; ISM
- TOM20-2: located in, HDA PMID:28887381
- STOP1: is active in, IBA | located in, IDA PMID:19321711; IDA PMID:41137458; IEA; ISM; 1 more
- DREB19: is active in, IBA | located in, IDA PMID:21069430; IEA; ISM
- AT4G36105: located in, HDA PMID:14617066; ISM
- AT1G24510 (TCP-1/cpn60 chaperonin family protein): located in, HDA PMID:28887381
- RABG3c: located in, HDA PMID:14617066
- ECT2: located in, HDA PMID:15610358; EXP PMID:29716990; IDA PMID:32611605; IEA; 1 more
- AT1G04810: is active in, IBA | located in, TAS PMID:11742986
- DOG1 (delay of germination 1): located in, EXP PMID:22829147; EXP PMID:26620523; EXP PMID:26684465; IEA; 1 more
- MBD11: is active in, IBA | located in, IDA PMID:12954765; IEA; ISM
- MSH5: is active in, IBA | located in, EXP PMID:18318687; IEA; ISM
- CPC: is active in, IBA | located in, IDA PMID:16291794; IDA PMID:16581911; IEA; ISM
- ESD4: is active in, IBA | located in, IDA PMID:14507998; ISM
- AT1G66070: located in, HDA PMID:28887381; ISM
- RPL4: located in, HDA PMID:14617066
- AT1G29430: located in, IDA PMID:30093526
- ABF1: is active in, IBA | located in, TAS PMID:12045268; IEA; ISM
- AT1G70790: located in, IDA PMID:31102784; ISS; IEA
- BBX29: located in, IDA PMID:36807054; ISM
- WHY1: located in, EXP PMID:14960277
- AT1G77310: is active in, IBA | located in, IDA PMID:25086063; IEA; ISM
- AT2G38250: located in, IDA PMID:21443605; IEA; ISM
- VIP4: located in, IDA PMID:20363855; IEA; ISM
- JMJD5 (2-oxoglutarate (2OG) and Fe(II)-dependent oxygenase superfamily protein): located in, IDA PMID:25267112; IEA; ISM
- TRX5: located in, HDA PMID:28887381; IDA PMID:37797370
- SUMO1 (small ubiquitin-like modifier 1): is active in, IBA | located in, IDA PMID:12482876; IDA PMID:17644626; IDA PMID:20521085; IEA
- HBP1: located in, HDA PMID:28887381
- AREB3: is active in, IBA | located in, IDA PMID:15642716; IEA; ISM
- UBQ13: is active in, IBA | located in, HDA PMID:28887381; IEA
- ACO1: located in, IDA PMID:41604457
- AGL61: is active in, IBA | located in, IDA PMID:18599653; IDA PMID:18713950; IEA; ISM
- HAT1: is active in, IBA | located in, IDA PMID:22409594; IEA; ISM
- AHP2: located in, IDA PMID:17122069; IDA PMID:18642946; IEA; ISM | is active in, IBA
- ATX1: is active in, IBA | located in, IDA PMID:16585509; IDA PMID:17881378; IEA; ISM
- SAP130b: is active in, IBA | located in, IEA; ISS; ISM
- CIPK23: located in, HDA PMID:15610358; IDA PMID:17922773
- ULT1: is active in, IBA | located in, IDA PMID:15673576; IEA
- BASL: located in, IDA PMID:19523675; EXP PMID:21903812; IDA PMID:25843888; EXP PMID:27422992; 3 more
- ZF3: is active in, IBA | located in, IDA PMID:15333755; IEA; ISM; ISS PMID:10806347
- DRT102: located in, HDA PMID:14617066; HDA PMID:15610358; ISM
- Hsp70-15: is active in, IBA | located in, IDA PMID:21418353; IEA
- HMGB3: is active in, IBA | located in, HDA PMID:28887381; IEA; ISM
- ZIM: is active in, IBA | located in, IDA PMID:10945256; IEA; ISM
- ATAF2: is active in, IBA | located in, IDA PMID:12646039; EXP PMID:19625399; IEA; ISM
- ACT8 (actin 8): is active in, IBA | located in, HDA PMID:28887381
- AT1G55840: located in, HDA PMID:28887381
- GRP7: located in, IDA PMID:14756317; IDA PMID:18410480; IEA; ISS PMID:9238008
- AT5G22890 (C2H2 and C2HC zinc fingers superfamily protein): is active in, IBA | located in, IDA PMID:23935008; IEA; ISM
- AT1G23750: located in, HDA PMID:28887381
- AT1G62630: located in, HDA PMID:28887381; ISM
- RAB28: is active in, IBA | located in, IDA PMID:12175017; IDA PMID:25005920; IEA; ISS PMID:12175017
- EHD2: located in, EXP PMID:18547399; EXP PMID:19936242; IEA
- AT5G20440 (Mob1/phocein family protein): is active in, IBA | located in, HDA PMID:15469496; IEA; ISM
- ESP3: located in, IDA PMID:31481206; ISM
- ELF9: located in, IDA PMID:19376936; ISM
- AT1G05970: is active in, IBA | located in, IDA PMID:30407670; IEA
- CKI1: is active in, IBA | located in, IDA PMID:16126836; IEA
- AT2G03500: is active in, IBA | located in, IDA PMID:25132385; IEA; ISM
- SPK1: located in, IDA PMID:21109438; IEA; ISM
- AT1G52730: located in, HDA PMID:28887381
- CBP20: is active in, IBA | located in, IDA PMID:19453442; IEA; ISM
- PRL1: located in, IDA PMID:9765207; IEA; ISM
- CYP59: is active in, IBA | located in, IDA PMID:16497658; IEA; ISM
- MYR1: is active in, IBA | located in, EXP PMID:21255164; IEA
- MAP65-1: located in, HDA PMID:15469496; IEA; ISM
- AT1G61860: located in, HDA PMID:28887381
- IAA6: is active in, IBA | located in, IEA; ISM; ISS PMID:7658471
- AT1G33612: located in, HDA PMID:28887381
- AFP2: is active in, IBA | located in, IDA PMID:18484180; IEA
- CKA3: is active in, IBA | located in, IDA PMID:16926165; IDA PMID:21735091; IEA; ISM
- SPO11-2 (sporulation 11-2): located in, EXP PMID:17018031; EXP PMID:17965269; IEA; ISM
- MYB48: is active in, IBA | located in, IDA PMID:16531467; IEA; ISM
- emb1692: located in, IDA PMID:31447263; ISM
- EBP: is active in, IBA | located in, IDA PMID:15159625; IDA PMID:15980186; IDA PMID:18836139; TAS PMID:9159183; 2 more
- TPX1: located in, HDA PMID:28887381
- PRS: is active in, IBA | located in, IDA PMID:11751640; IEA; ISM
- EIF4A-2: located in, HDA PMID:28887381
- VIP2: located in, IDA PMID:17496122; IEA
- UPL1: located in, HDA PMID:28887381; ISM
- EMB3126: located in, HDA PMID:14617066
- AT3G05700: is active in, IBA | located in, IDA PMID:16786289; IDA PMID:25218132; IEA; ISM
- AT1G71020: is active in, IBA | located in, IDA PMID:26163577
- AT1G26880: located in, HDA PMID:28887381
- AT5G19350: located in, IDA PMID:34919766; ISS; IEA; ISS PMID:11105760
- SPDS1: located in, HDA PMID:28887381; ISM
- AT1G59359: located in, HDA PMID:28887381
- RAD23C: located in, IDA PMID:20086187; IEA; ISM
- LSH3: is active in, IBA | located in, TAS PMID:21245300; IDA PMID:21435050; IEA; ISM
- SUVR5 (histone-lysine N-methyltransferase SUVR5): is active in, IBA | located in, IDA PMID:17224141; IEA; ISM
- NRP1: is active in, IBA | located in, HDA PMID:15469496; HDA PMID:15610358; IDA PMID:17122067; IEA; 1 more
- AGL31: is active in, IBA | located in, HDA PMID:14617066; IEA; ISM
- AAR3: is active in, IBA | located in, IEA; ISM; ISS PMID:17905859
- CLPS3: is active in, IBA | located in, IDA PMID:18971429; IEA; ISM
- RBP45B: located in, IEA; ISS PMID:11105760
- SIZ1: located in, IDA PMID:15894620; ISM
- TIP: is active in, IBA | located in, IDA PMID:15629774; IEA; ISM
- AT1G47830: located in, HDA PMID:28887381
- RPT3: located in, TAS PMID:11742986; IEA
- AT1G53080: located in, HDA PMID:28887381
- MYB80: is active in, IBA | located in, IDA PMID:17727613; IDA PMID:27460657; IDA PMID:30018171; IEA; 1 more
- AT2G34820: is active in, IBA | located in, IDA PMID:29395928; IEA; ISM
- ABI5: is active in, IBA | located in, IDA PMID:15642716; IEA; ISM
- MAPKKK18: located in, IDA PMID:26443375; IDA PMID:26852793; IEA; ISM
- AT1G61900: located in, HDA PMID:28887381
- AT3G25910: located in, IDA PMID:31203894; ISM
- AT5G37380: located in, IDA PMID:37662299
- AT5G66070: located in, IDA PMID:29947951
- MCM5: is active in, IBA | located in, IDA PMID:19357199; IEA; ISM
- BT1: is active in, IBA | located in, IDA PMID:15316289; IDA PMID:19054356; IEA; ISM
- AT5G13240: colocalizes with, IDA PMID:30293201 | is active in, IBA | located in, IEA; ISM
- AT4G35540: is active in, IBA | located in, IDA PMID:23713077; IEA; ISM
- bZIP48: is active in, IBA | located in, IDA PMID:41718707; IEA; ISM
- AT2G33550: is active in, IBA | located in, IDA PMID:25770109; IEA; ISM
- AT4G19045: is active in, IDA PMID:33215783; IBA | located in, IDA PMID:31862839
- PP5.2: is active in, IBA | located in, IDA PMID:12972652; IDA PMID:15707897; ISM; ISS PMID:11703093
- GRF8: is active in, IBA | located in, HDA PMID:14617066; IDA PMID:36053201; IEA; ISM; 1 more
- LBD18: is active in, IBA | located in, IDA PMID:19088331; IDA PMID:19717544; IEA; ISM
- ACR11: located in, HDA PMID:28887381
- AT1G71000: is active in, IBA | located in, IDA PMID:21443605
- MAPKKK20: located in, IDA PMID:28848569; IEA
- AT1G17940: located in, HDA PMID:28887381; ISM
- AT2G11890: located in, IDA PMID:24004165; IDA PMID:30737513; IEA
- LOV1: located in, EXP PMID:17653269; ISM; IEA | is active in, IBA
- DL3: located in, HDA PMID:28887381
- SHM7: located in, IDA PMID:27622452; IDA PMID:35947902
- RFI2: is active in, IBA | located in, IDA PMID:16384903; IEA
- LZF1: is active in, IBA | located in, EXP PMID:18796637; IEA
- TLP3: located in, IDA PMID:22751378
- AT3G01410: located in, IDA PMID:28939594
- RGLG4: is active in, IBA | located in, IDA PMID:25788731; IEA
- AT3G21710: located in, IDA PMID:24567189; IEA; ISM
- SNZ (Integrase-type DNA-binding superfamily protein): is active in, IBA | located in, HDA PMID:15610358; TAS PMID:7919989; IEA; ISM
- AT1G16500: located in, IDA PMID:39838097; ISM
- CUL1: is active in, IBA | located in, IDA PMID:11387208; IDA PMID:23319550; IEA
- SHL1: is active in, IBA | located in, IDA PMID:11129039; IEA; ISM
- HEC1: is active in, IBA | located in, IDA PMID:34586419; IEA; ISM
- AT1G53430 (Leucine-rich repeat transmembrane protein kinase): located in, HDA PMID:28887381
- YLS8: located in, HDA PMID:15610358; ISM
- AT5G49600: located in, IDA PMID:34202673
- TIM13: located in, HDA PMID:28887381
- AGL14 (AGAMOUS-like 14): is active in, IBA | located in, IDA PMID:24121311; IEA; ISM
- HDA15: located in, IDA PMID:22363501; IDA PMID:23548744; EXP PMID:31061103; IEA; 1 more
- RanBPM: located in, IDA PMID:22676313; IEA; ISM
- RUP1: located in, EXP PMID:21041653; IEA; ISM
- AT3G14395: located in, IDA PMID:28649257; ISM
- CKB1: located in, IDA PMID:16926165; IEA; ISM
- TPPH: located in, IDA PMID:24800789
- AT1G34320: is active in, IBA | located in, IDA PMID:25062973; IEA
- SPX1: located in, IDA PMID:18315545; EXP PMID:25271326; IEA
- RTL1: located in, ISM | is active in, IBA
- AT5G27980: is active in, IBA | located in, IDA PMID:25005920; IEA
- AT1G36280: located in, HDA PMID:28887381
- RD26: is active in, IBA | located in, IDA PMID:15341629; IDA PMID:16581911; IDA PMID:29659022; IEA; 1 more
- TPLATE: located in, HDA PMID:15469496
- AGO9: is active in, IBA | located in, IDA PMID:25829442
- FMA: is active in, IBA | located in, IDA PMID:17088607; IEA; ISM
- NAC017: is active in, IBA | located in, IDA PMID:24045017; IEA; ISM
- AT5G65360 (Histone superfamily protein): is active in, IBA | located in, EXP PMID:25086063; IDA PMID:27207857; IEA; ISM
- SIB1 (sigma factor binding protein 1): is active in, IBA | located in, IDA PMID:21990940; IEA; ISM
- PYE: is active in, IBA | located in, IDA PMID:25452667; IEA; ISM
- AT5G55040: is active in, IDA PMID:33771698 | located in, IDA PMID:34327319; ISM
- MOM: is active in, IBA | located in, IDA PMID:10821279; IEA; ISM
- AT1G16790: located in, HDA PMID:28887381
- TBP1: located in, IDA PMID:19929880; IEA; ISM
- SYP132: located in, IDA PMID:41812325; ISM
- JAZ1: is active in, IBA | located in, IDA PMID:17637677; ISS; IEA; ISM
- HB-1: located in, IEA; ISM | is active in, IBA
- JAG: is active in, IBA | located in, IDA PMID:14973281; IEA; ISM
- SRS7: is active in, IBA | located in, IDA PMID:20706774; IEA; ISM
- LBD27: is active in, IBA | located in, IDA PMID:21105930; ISM
- NAC073: is active in, IBA | located in, IDA PMID:18952777; IEA; ISM
- AGL15: is active in, IBA | located in, IDA PMID:10662856; TAS PMID:19767455; IDA PMID:8953767; IEA; 1 more
- AT1G56050: located in, HDA PMID:28887381
- NRPD4: located in, IDA PMID:19204117; IEA; ISM
- AT3G07260: is active in, IBA | located in, IDA PMID:23192389; IEA; ISM
- AT1G47530: located in, HDA PMID:28887381
- AT3G52120: located in, IDA PMID:36396657; IEA; ISM
- PRPL11: located in, HDA PMID:28887381
- RKL1: located in, HDA PMID:28887381
- EMB1303: located in, HDA PMID:28887381
- CPK6: is active in, IBA | located in, EXP PMID:25661797; IEA
- P40: located in, HDA PMID:14617066; HDA PMID:15610358
- AT1G22810 (Integrase-type DNA-binding superfamily protein): is active in, IBA | located in, IDA PMID:21443605; IDA PMID:32725756; IEA; ISM
- PLDALPHA1: located in, IDA PMID:10198096
- NRPA2 (nuclear RNA polymerase A2): located in, IEA; ISS
- NAC062: is active in, IBA | located in, IDA PMID:19947982; EXP PMID:20156199; EXP PMID:22967043; IEA; 1 more
- LIF2 (RNA-binding (RRM/RBD/RNP motifs) family protein): located in, IDA PMID:21304947; IEA; ISM
- AT5G26990: is active in, IBA | located in, IDA PMID:16786289; IEA; ISM
- PP2AA2: is active in, IBA | located in, EXP PMID:22404109; IEA; ISM
- AT2G47880: is active in, IBA | located in, IDA PMID:28319056
- AT5G14510: colocalizes with, IDA PMID:30466575 | is active in, IBA
- GOX2 (Aldolase-type TIM barrel family protein): located in, HDA PMID:14617066
- AT1G29880: located in, HDA PMID:28887381
- AT1G62850: located in, HDA PMID:28887381
- BBX30: is active in, IBA | located in, IDA PMID:27015278; IEA; ISM
- NAC089: is active in, IBA | located in, IDA PMID:24675811; IEA; ISM
- AT5G51795: is active in, IBA | located in, IDA PMID:24713636; IEA
- AT5G60990: located in, EXP PMID:27334696; IEA; ISM
- AT1G29370: located in, HDA PMID:28887381; ISM
- GSTU16: located in, HDA PMID:28887381
- PAN: is active in, IBA | located in, IDA PMID:21960138; IEA; ISM
- BPC4: is active in, IBA | located in, IDA PMID:14731261; IEA; ISM
- EXO70H1: located in, IDA PMID:19895414; IDA PMID:21199889; IEA; ISM
- AT1G22250: located in, IDA PMID:36012319; IDA PMID:39838097; ISM
- RIN1: located in, HDA PMID:15469496; IEA; ISM
- HCA2: is active in, IBA | located in, IDA PMID:19915089; IEA; ISM
- BES1: is active in, IBA | located in, EXP PMID:12007405; IDA PMID:12427989; EXP PMID:24838002; IDA PMID:24981610; 2 more
- AT1G06790: located in, IDA PMID:26865731; IEA; ISM
- ABCI13: located in, HDA PMID:28887381
- AT1G29660: located in, HDA PMID:14617066
- AT1G08710: located in, IDA PMID:33360542; ISM
- AT1G28190 (uncharacterized protein): located in, IDA PMID:21443605
- TSK: is active in, IBA | located in, IDA PMID:15125773; IEA
- NF-YC2: is active in, IBA | located in, HDA PMID:15610358; IDA PMID:24728648; IEA; ISM
- AT3G49480: located in, IDA PMID:32937889; ISM
- WNK8: located in, IDA PMID:20149132; IDA PMID:21700722; IEA; ISM
- ROXY2: is active in, IBA | located in, IDA PMID:20805327; IEA
- CAK4: is active in, IBA | located in, HDA PMID:15610358; IPI with AT2G34210 PMID:28188267; IEA; ISM
- UVR3: is active in, IDA PMID:29069446; IBA | located in, IEA
- SR30: located in, IDA PMID:29496883; ISM
- PAE1: is active in, IBA | located in, IDA PMID:21199564; HDA PMID:28887381; IEA; ISM
- SAD1: located in, IDA PMID:23221597; EXP PMID:23620288; IEA; ISM
- AT5G14090: located in, IDA PMID:23331961; IEA; ISM
- AT2G47210: colocalizes with, IDA PMID:29604400 | located in, IDA; IPI with TAF14 PMID:25849764; IPI with GAS41 PMID:25849764; IEA; 1 more
- SHM1 (serine transhydroxymethyltransferase 1): located in, HDA PMID:14617066
- ARF19: is active in, IBA | located in, IDA PMID:17259263; IDA PMID:29184030; TAS PMID:9342315; IEA; 1 more
- XRN3: is active in, IBA | located in, IDA PMID:11106401; IEA; ISM
- IAA7: is active in, IBA | located in, IDA PMID:15994909; IDA PMID:22912871; IEA; ISM
- ETL1: is active in, IBA | located in, EXP PMID:25420628; IEA; ISM
- AT1G60370: is active in, IBA | located in, IDA PMID:24212884; ISM
- BRC1: is active in, IBA | located in, IDA PMID:17307924; IEA; ISM
- AT3G06670: located in, IDA PMID:28586645; IDA PMID:28678890; IEA; ISM
- MYB119: is active in, IBA | located in, EXP PMID:24068955; IEA; ISM
- AT3G61950: colocalizes with, IDA PMID:30072714 | located in, IEA; ISM
- PP7: is active in, IBA | located in, IDA PMID:11703093; ISM
- ELF3: is active in, IBA | located in, IDA PMID:11402161; IDA PMID:19061637; IDA PMID:21753751; IEA; 1 more
- EDA3: located in, IDA PMID:33121105
- EMB2769 (Cwf15 / Cwc15 cell cycle control family protein): located in, IDA PMID:32770129; ISM
- RPL27AB (Ribosomal protein L18e/L15 superfamily protein): located in, HDA PMID:28887381
- ASF1B: is active in, IBA | located in, IDA PMID:21251110; IEA; ISM
- RGA1: is active in, IBA | located in, TAS PMID:11449051; IDA PMID:24821766; IDA PMID:28412546; IDA PMID:9490740; 2 more
- LSH1: is active in, IBA | located in, IDA PMID:14871309; IEA; ISM
- MUM4: located in, HDA PMID:28887381
- AT1G33590: located in, HDA PMID:28887381
- ATP3: located in, HDA PMID:15610358
- WAK2: located in, HDA PMID:28887381
- VOZ2: is active in, IBA | located in, IDA PMID:22904146; IEA
- AT1G01260: is active in, IBA | located in, IDA PMID:23935516; IDA PMID:38750356; IEA; ISM
- ATRX: is active in, IBA | located in, IDA PMID:28684426; ISS; IEA; ISM
- ERF1: is active in, IBA | located in, TAS PMID:12509529; TAS PMID:9851977; IEA; ISM
- RRP41L: located in, IDA PMID:23132787; IEA
- HON5: located in, HDA PMID:28887381; IEA
- AT5G51590: is active in, IBA | located in, IDA PMID:23335615; IEA; ISM
- XRI1: located in, IDA PMID:19187040; IEA; ISM
- PAD1: is active in, IBA | located in, IDA PMID:11387208; IEA
- OBP3: is active in, IBA | located in, IDA PMID:15659636; IEA; ISM
- AT3G02860: is active in, IBA | located in, IDA PMID:26583028; IEA; ISM
- ATECP31: is active in, IBA | located in, IDA PMID:25005920; IEA
- AT1G42480: located in, HDA PMID:28887381
- EMB2719: located in, HDA PMID:28887381; ISM
- MBD1: located in, IDA PMID:14605234; IEA
- bHLH34: is active in, IBA | located in, IDA PMID:31671241; IEA; ISM
- AT1G20220: located in, HDA PMID:28887381; IEA; ISM
- AT1G03910: located in, IDA PMID:23454656; ISM
- CHC1: is active in, IBA | located in, IDA PMID:26106148; IPI PMID:36471048; IEA; ISM
- AT1G32470: located in, HDA PMID:28887381
- PRD1: located in, EXP PMID:17762870; IEA
- AT4G17810: located in, IDA PMID:31732703; IEA; ISM
- AT1G63490: is active in, IBA | located in, IDA PMID:31038749; IEA; ISM
- RRC1: is active in, IBA | located in, IDA PMID:36282917; IEA; ISM
- AT2G33710: is active in, IBA | located in, HDA PMID:15610358; IEA; ISM
- AT1G30755: is active in, IBA | located in, IDA PMID:25062973; IEA; ISM
- PYL5: is active in, IBA | located in, IDA PMID:19624469; IEA; ISM
- AT2G21230: is active in, IBA | located in, IDA PMID:27402171; IPI with KNAT2 PMID:27402171; IEA; ISM
- AT4G01390: located in, IDA PMID:21443605
- AT1G51805: located in, HDA PMID:28887381
- AIL5: is active in, IBA | located in, IC PMID:10948255; IDA PMID:20405311; IEA; ISM
- TCX2: colocalizes with, IDA PMID:30665887 | located in, IEA; ISM
- ADK1: is active in, IBA | located in, IDA PMID:16126836; IEA
- AT1G29850: located in, IDA PMID:26884483; HDA PMID:28887381
- AT4G27900: is active in, IBA | located in, IDA PMID:41593807; IEA; ISM
- AT1G64510: located in, HDA PMID:28887381
- ZFP11: is active in, IBA | located in, IDA; IEA; ISM
- GIF3: colocalizes with, IDA PMID:29352064 | located in, IPI PMID:36471048; ISM; ISS PMID:15326298
- SOM: located in, IDA PMID:18487351; IEA
- RMF: is active in, IBA | located in, IDA PMID:20458496; IEA; ISM
- ZW9: located in, HDA PMID:28887381
- AT1G22700: located in, HDA PMID:28887381; ISM
- SNC1: located in, IDA PMID:21079790; IDA PMID:22454454; IEA
- JAZ10: is active in, IBA | located in, IDA PMID:17675405; EXP PMID:19151223; IEA; ISM
- DPBF2: is active in, IBA | located in, IDA PMID:15642716; IEA; ISM
- WRKY66: is active in, IBA | located in, IDA PMID:36834483; IEA; ISM
- ELF6: is active in, IBA | located in, IDA PMID:18467490; IEA; ISM
- UBP3: is active in, IBA | located in, IDA PMID:9268021; IEA
- KIN11 (SNF1 kinase homolog 11): located in, IDA PMID:25071807; ISM
- AT1G52300: located in, HDA PMID:28887381
- NAM: is active in, IBA | located in, IDA PMID:18849494; IEA; ISM
- MFP1: located in, EXP PMID:16331467; IEA; ISM
- AT3G11600: located in, EXP PMID:28526410; EXP PMID:28526412; IDA PMID:39838097; IEA; 1 more
- AHG2: located in, EXP PMID:15019988; IEA; ISM
- AT1G26620: is active in, IDA PMID:40295864
- AT3G15670: is active in, IBA | located in, HDA PMID:14617066
- AT2G40110: is active in, IDA PMID:41481480 | located in, ISM
- FRI: is active in, IBA | located in, IDA PMID:17138694; IEA
- CES: is active in, IBA | located in, IDA PMID:21336258; IEA; ISM
- AT5G07940: located in, IPI PMID:36471048; ISM
- SK32: is active in, IBA | located in, IDA PMID:20128883; ISM
- AT1G16210: located in, HDA PMID:28887381
- APRR2: is active in, IBA | located in, IDA PMID:20627089; IEA
- AT4G17410: is active in, IBA | located in, IDA PMID:27676073; IEA; ISM
- RSL2: is active in, IBA | located in, EXP PMID:20139979; IEA; ISM
- KNAT3: is active in, IBA | located in, IDA PMID:16463096; IEA; ISM
- ATB' GAMMA: located in, IDA PMID:19672620; IEA; ISM
- MYB34: located in, HDA PMID:14617066; IEA; ISM
- SCO1: located in, HDA PMID:28887381
- AT5G51300: is active in, IBA | located in, IDA PMID:24580679; IPI with AT1G60900, ATU2AF65A PMID:24580679; IEA; ISM
- RCAR3: is active in, IBA | located in, IDA PMID:19889877; EXP PMID:22404835; EXP PMID:24563205; EXP PMID:25465408; 2 more
- HMGB4: is active in, IBA | located in, IDA PMID:20940346; IEA; ISM
- NPH4: is active in, IBA | located in, IDA PMID:17259263; IDA PMID:29184030; IEA; ISM
